Organism: Homo sapiens
Source: DisGeNET, all sources
Class: Neoplastic Process

Score below 0.1, mostly text-mined (33):
BRAF, ERBB2, GUCY2C, KRAS, PIK3CA, RET, TP53, CASP10, CDK1, CEACAM5, DCC, EGFR, IGFBP3, KIT, KRT17, MLH1, GADD45B, PEBP1, PDGFRA, TCF12, TLR3, UCHL1, VEGFC, EZR, VIM,
PLA2G4C, PROM1, GAL, CCDC88A, ARB2A, HTRA3, MIR181C, MIR21

Disease: Stage II Colorectal Cancer
UMLS: C0677948
